Gene list: positive regulation of gene expression, epigenetic
Species: Homo sapiens
Database: Harmonizome dataset GO Biological Process Annotations 2025
Description: Any epigenetic process that activates or increases the rate of gene expression. (Gene Ontology, GO_0045815)
Link: http://amigo.geneontology.org/amigo/term/GO:0141137
Set type: biological process
Association: gene-biological process associations from curated gene annotations
Measurement: association by literature curation

Genes (44):
- ALKBH1 (alkB homolog 1, histone H2A dioxygenase)
- ALKBH4 (alkB homolog 4, lysine demethylase)
- NOC2L (NOC2 like nucleolar associated transcriptional repressor)
- WBP2 (WW domain binding protein 2)
- RBBP5 (RB binding protein 5, histone lysine methyltransferase complex subunit)
- TDG (thymine DNA glycosylase)
- DPY30 (dpy-30 histone methyltransferase complex regulatory subunit)
- KAT7 (lysine acetyltransferase 7)
- KDM1B (lysine demethylase 1B)
- ARID1A (AT-rich interaction domain 1A)
- TRMT112 (tRNA methyltransferase activator subunit 11-2)
- MACROH2A1 (macroH2A.1 histone)
- VPS72 (vacuolar protein sorting 72 homolog)
- KAT8 (lysine acetyltransferase 8)
- ASH2L (ASH2 like, histone lysine methyltransferase complex subunit)
- FAM47E-STBD1 (FAM47E-STBD1 readthrough)
- SMARCA4 (SWI/SNF related BAF chromatin remodeling complex subunit ATPase 4)
- PRMT3 (protein arginine methyltransferase 3)
- PADI2 (peptidyl arginine deiminase 2)
- SIRT7 (sirtuin 7)
- ARID1B (AT-rich interaction domain 1B)
- CTCFL (CCCTC-binding factor like)
- BRD7 (bromodomain containing 7)
- PHF2 (PHD finger protein 2)
- SMARCD1 (SWI/SNF related BAF chromatin remodeling complex subunit D1)
- GLYR1 (glyoxylate reductase 1 homolog)
- ATAD2B (ATPase family AAA domain containing 2B)
- SGF29 (SAGA complex associated factor 29)
- GDNF (glial cell derived neurotrophic factor)
- WDR5 (WD repeat domain 5)
- SPI1 (Spi-1 proto-oncogene)
- APP (amyloid beta precursor protein)
- HEMK2 (HemK methyltransferase 2, ETF1 glutamine and histone H4 lysine)
- ATAD2 (ATPase family AAA domain containing 2)
- SMARCB1 (SWI/SNF related BAF chromatin remodeling complex subunit B1)
- EP300 (EP300 lysine acetyltransferase)
- MEN1 (menin 1)
- MYOCD (myocardin)
- KMT2A (lysine methyltransferase 2A)
- RBM14-RBM4 (RBM14-RBM4 readthrough)
- TP53 (tumor protein p53)
- USP25 (ubiquitin specific peptidase 25)
- KAT2B (lysine acetyltransferase 2B)
- SPHK2 (sphingosine kinase 2)
